Respiratory Syncytial Virus Pneumonia
Homo sapiens, miEAA, HMDD precursor

microRNAs (16):
hsa-let-7c, hsa-let-7i, hsa-mir-125a, hsa-mir-146a, hsa-mir-155, hsa-mir-203a, hsa-mir-221, hsa-mir-26b, hsa-mir-27b, hsa-mir-29c, hsa-mir-30b, hsa-mir-31, hsa-mir-345, hsa-mir-34b, hsa-mir-34c, hsa-mir-429
